Transcription factor: CREB3L1 (cAMP responsive element binding protein 3 like 1) (part 2 of 3)
Species: Homo sapiens
Database: TFLink, small- and large-scale evidence

Targets, continued:
MTRF1, MTRF1L, MTRFR, MTTP, MTX2, MUC1, MUL1, MUTYH, MVB12A, MVD, MVK, MXD1, MXD4, MYADM, MYBBP1A, MYC, MYD88, MYDGF, MYEOV, MYH10, MYH9, MYL12A, MYL12B, MYL6B, MYLIP,
MYLK3, MYNN, MYO18B, MYO19, MYO6, MYO9B, MYPOP, MYSM1, MZF1, MZT1, MZT2A, MZT2B, N4BP1, N4BP2, N4BP2L2, N4BP3, NAA10, NAA15, NAA20, NAA25, NAA35, NAA38, NAA40, NAA60, NAA80,
NAB1, NAB2, NABP2, NACC1, NADK, NADK2, NAE1, NAF1, NAGK, NAGLU, NAIF1, NAMPT, NANP, NANS, NAP1L4, NAPA, NAPB, NAPEPLD, NARF, NARS2, NASP, NAT1, NAT10, NAT9, NAV2,
NAXD, NAXE, NBAS, NBEAL2, NBL1, NBN, NBPF1, NBPF11, NBPF15, NBR1, NCAPD2, NCAPG, NCAPG2, NCAPH, NCAPH2, NCBP1, NCBP2, NCBP2AS2, NCBP3, NCDN, NCK1, NCKAP1, NCLN, NCOA3, NCOA4,
NCOA5, NCOA7, NCR3LG1, NCSTN, NDC1, NDC80, NDE1, NDFIP1, NDOR1, NDRG3, NDST2, NDUFA1, NDUFA10, NDUFA11, NDUFA12, NDUFA13, NDUFA2, NDUFA3, NDUFA6, NDUFA7, NDUFA9, NDUFAB1, NDUFAF3, NDUFAF4, NDUFAF6,
NDUFAF8, NDUFB10, NDUFB5, NDUFB6, NDUFB7, NDUFB8, NDUFB9, NDUFC2, NDUFC2-KCTD14, NDUFS1, NDUFS3, NDUFS5, NDUFS6, NDUFS8, NDUFV1, NDUFV3, NECAP2, NECTIN2, NEDD4L, NEDD8, NEDD8-MDP1, NEK11, NEK2, NEK3, NEK4,
NEK7, NEK8, NEK9, NELFA, NELFB, NELFCD, NELFE, NEMP1, NEMP2, NET1, NETO2, NEU1, NEURL2, NEURL3, NEURL4, NFATC1, NFATC2IP, NFATC3, NFE2L1, NFE2L2, NFIA, NFIB, NFIL3, NFIX, NFKB2,
NFKBIB, NFKBID, NFKBIZ, NFS1, NFU1, NFX1, NFXL1, NFYA, NFYC, NGLY1, NGRN, NHERF2, NHSL1, NHSL3, NIBAN1, NIBAN3, NICN1, NICOL1, NIF3L1, NIFK, NIP7, NIPA2, NIPAL1, NIPAL3, NIPBL,
NIPSNAP3A, NISCH, NIT1, NIT2, NKAIN1, NKAIN4, NKAP, NKAPD1, NKIRAS1, NKIRAS2, NKRF, NKTR, NKX3-2, NLE1, NLRP1, NLRP11, NLRP4, NMD3, NME1, NME2, NME3, NME6, NME7, NMNAT1, NMRAL1,
NMT1, NMUR1, NOA1, NOB1, NOC2L, NOC3L, NOC4L, NOCT, NOD1, NOL10, NOL11, NOL3, NOL6, NOL7, NOL8, NOL9, NOLC1, NOM1, NOMO2, NOP10, NOP14, NOP16, NOP53, NOP56, NOP58,
NOS1AP, NOS3, NOSIP, NOTCH1, NOXA1, NOXO1, NPAS4, NPAT, NPHP1, NPHP4, NPL, NPM1, NPRL2, NPRL3, NPTN, NPTXR, NPW, NQO1, NR0B2, NR1D1, NR1D2, NR2C1, NR2C2, NR2F2, NR2F6,
NR3C2, NR4A2, NR4A3, NR6A1, NRAS, NRBF2, NRBP1, NRBP2, NRDC, NRDE2, NREP, NRF1, NRIP3, NRL, NRN1, NSA2, NSD2, NSD3, NSFL1C, NSL1, NSMAF, NSMCE1, NSMCE2, NSMCE3, NSUN2,
NSUN3, NSUN5, NSUN6, NT5C, NT5DC1, NT5DC2, NT5DC3, NTAN1, NTHL1, NTRK1, NUAK2, NUB1, NUBP1, NUBP2, NUCB1, NUCB2, NUCKS1, NUDC, NUDCD1, NUDCD2, NUDCD3, NUDT13, NUDT15, NUDT16, NUDT16L1,
NUDT17, NUDT18, NUDT19, NUDT2, NUDT21, NUDT22, NUDT5, NUDT6, NUDT8, NUDT9, NUFIP2, NUMA1, NUMBL, NUP107, NUP133, NUP153, NUP155, NUP160, NUP188, NUP205, NUP210, NUP214, NUP37, NUP42, NUP43,
NUP50, NUP54, NUP58, NUP62, NUP85, NUP88, NUP98, NUS1, NUSAP1, NUTF2, NUTM1, NVL, NXPH1, NXPH3, NXT1, NYAP1, OAF, OBI1, OCRL, ODAD1, ODAD4, ODC1, ODR4, OFD1, OGA,
OGDH, OGDHL, OGFOD1, OGFOD3, OGG1, OGT, OLA1, OPA1, OPLAH, OPRL1, OR51B5, ORAI1, ORAI2, ORC1, ORC2, ORC3, ORC5, ORC6, ORMDL1, ORMDL3, OS9, OSBP, OSBPL2, OSBPL6, OSBPL7,
OSBPL9, OSCAR, OSER1, OSGEP, OSGIN2, OSR2, OST4, OSTC, OSTF1, OSTM1, OTUB1, OTUB2, OTUD1, OTUD3, OTUD4, OTUD5, OTUD6B, OTUD7B, OTULIN, OTX1, OXA1L, OXCT1, OXLD1, OXNAD1, OXSM,
OXSR1, P2RX1, P2RX3, P2RY1, P2RY6, P3H1, P3H3, P3H4, P4HA1, P4HA2, P4HB, P4HTM, PA2G4, PAAF1, PAAT, PABIR1, PABIR2, PABPC1, PABPC4, PABPN1, PACC1, PACRG, PACS2, PACSIN2, PAF1,
PAFAH1B1, PAFAH1B2, PAFAH2, PAGE5, PAGR1, PAICS, PAIP1, PAIP2, PAIP2B, PAK1IP1, PAK2, PAK4, PALB2, PALS1, PALS2, PAM16, PAMR1, PAN2, PANK3, PANK4, PANX1, PAPSS1, PAPSS2, PAQR3, PAQR4,
PARD3B, PARD6A, PARD6B, PARK7, PARL, PARN, PARP1, PARP14, PARP2, PARP3, PARP4, PARP9, PARPBP, PARS2, PARVB, PASD1, PASK, PATL1, PATL2, PAXBP1, PAXIP1, PAXX, PBK, PBLD, PBRM1,
PBX3, PBX4, PC, PCBD2, PCBP1, PCBP2, PCBP4, PCCA, PCCB, PCDH12, PCDH9, PCED1B, PCGF2, PCID2, PCK1, PCK2, PCLAF, PCM1, PCMTD1, PCMTD2, PCNP, PCNT, PCNX3, PCNX4, PCOLCE,
PCSK7, PCSK9, PCYT1A, PDAP1, PDCD10, PDCD2, PDCD2L, PDCD4, PDCD5, PDCD6, PDCD6IP, PDCD7, PDCL, PDE11A, PDE12, PDE2A, PDE3B, PDE4A, PDE4C, PDE6D, PDE7A, PDF, PDHA1, PDIA2, PDIA4,
PDIA5, PDK3, PDLIM7, PDRG1, PDS5A, PDS5B, PDSS1, PDSS2, PDXDC1, PDXK, PDXP, PDZD2, PEAK1, PEDS1, PEDS1-UBE2V1, PEF1, PELI1, PELP1, PEMT, PER1, PER3, PERCC1, PET100, PET117, PEX1,
PEX10, PEX11B, PEX12, PEX13, PEX14, PEX26, PEX3, PEX6, PFAS, PFDN2, PFDN5, PFDN6, PFKFB1, PFKFB2, PFKFB3, PFN1, PFN4, PGAM5, PGAP2, PGBD1, PGBD2, PGBD3, PGBD4, PGD, PGGT1B,
PGLS, PGM2, PGM2L1, PGM3, PGP, PGPEP1, PGS1, PHACTR2, PHACTR4, PHAF1, PHB1, PHB2, PHC2, PHF1, PHF12, PHF13, PHF19, PHF20, PHF20L1, PHF23, PHF3, PHF5A, PHF6, PHGDH, PHIP,
PHKA1, PHKA2, PHKB, PHKG2, PHLDA2, PHLDB1, PHLPP1, PHPT1, PHRF1, PHTF1, PHTF2, PHYHD1, PHYHIP, PI4K2B, PI4KA, PI4KB, PIAS1, PIAS3, PIAS4, PIBF1, PICALM, PICK1, PIDD1, PIERCE2, PIEZO1,
PIGB, PIGBOS1, PIGF, PIGG, PIGL, PIGM, PIGN, PIGO, PIGP, PIGQ, PIGS, PIGT, PIGU, PIGV, PIGW, PIGX, PIGZ, PIH1D1, PIH1D2, PIK3C2A, PIK3CB, PIK3R1, PIK3R2, PIK3R3, PIM1,
PIM2, PIM3, PIMREG, PINK1, PINX1, PIP4K2A, PIP4K2B, PIP4P1, PIP5K1B, PIPOX, PIR, PITHD1, PITPNA, PITPNM3, PITRM1, PITX3, PIWIL4, PJA2, PJVK, PKD2, PKIB, PKIG, PKP3, PLA2G4F, PLAA,
PLAAT3, PLAG1, PLAGL2, PLAU, PLBD1, PLBD2, PLCB2, PLCD3, PLCH1, PLD4, PLD6, PLEC, PLEKHA1, PLEKHA3, PLEKHA8, PLEKHB2, PLEKHF2, PLEKHG2, PLEKHG4, PLEKHJ1, PLEKHM1, PLEKHN1, PLIN2, PLIN3, PLK3,
PLK4, PLK5, PLLP, PLOD1, PLPBP, PLPP7, PLS1, PLSCR3, PLXDC1, PM20D2, PMAIP1, PMEL, PMF1, PMM2, PMPCA, PMPCB, PMS1, PMS2, PMVK, PNISR, PNKD, PNMA8A, PNMT, PNN, PNO1,
PNPLA4, PNPLA6, PNPLA8, PNPO, PNPT1, PNRC1, PNRC2, POC1A, POC1B, POC1B-GALNT4, POC5, PODXL, PODXL2, POFUT1, POFUT2, POFUT3, POFUT4, POGK, POGLUT1, POGLUT2, POGLUT3, POLA1, POLA2, POLB, POLD3,
POLDIP2, POLDIP3, POLE, POLE2, POLE3, POLE4, POLG, POLG2, POLH, POLI, POLK, POLN, POLQ, POLR1A, POLR1B, POLR1C, POLR1E, POLR1F, POLR1G, POLR1H, POLR2A, POLR2B, POLR2C, POLR2D, POLR2E,
POLR2H, POLR2J2, POLR2J3, POLR2K, POLR2L, POLR3A, POLR3B, POLR3C, POLR3D, POLR3E, POLR3H, POLR3K, POLRMT, POM121, POM121C, POMGNT2, POMP, POMT2, PON2, POP1, POP7, POT1, POU2F1, POU2F2, POU3F1,
POU4F1, POU6F1, PPA1, PPA2, PPAN, PPARA, PPARGC1B, PPAT, PPCDC, PPFIA1, PPFIA3, PPFIA4, PPFIBP2, PPHLN1, PPIA, PPIB, PPID, PPIF, PPIG, PPIH, PPIL1, PPIL2, PPIL3, PPIL4, PPIL6,
PPIP5K2, PPM1B, PPM1D, PPM1F, PPM1G, PPM1H, PPM1K, PPM1M, PPME1, PPOX, PPP1CA, PPP1CB, PPP1R11, PPP1R12A, PPP1R12B, PPP1R12C, PPP1R13B, PPP1R13L, PPP1R14A, PPP1R14B, PPP1R15B, PPP1R16A, PPP1R21, PPP1R26, PPP1R3B,
PPP1R3D, PPP1R3E, PPP1R42, PPP1R7, PPP1R8, PPP2R3B, PPP2R3C, PPP2R5A, PPP2R5B, PPP2R5C, PPP3CC, PPP4R1, PPP4R3A, PPP4R3B, PPP5C, PPP5D1P, PPP6C, PPP6R1, PPP6R2, PPRC1, PPT2, PPTC7, PRADC1, PRAME, PRCC,
PRDM1, PRDM10, PRDM11, PRDM15, PRDM2, PRDM4, PRDX1, PRDX2, PRDX5, PRDX6, PREB, PRELID1, PRELID2, PRELID3A, PRELID3B, PREP, PREPL, PREX1, PRH1, PRICKLE1, PRICKLE3, PRICKLE4, PRIM1, PRIMPOL, PRKAA1,
PRKAB1, PRKAB2, PRKACA, PRKACB, PRKAR2A, PRKAR2B, PRKCH, PRKCI, PRKCQ, PRKD2, PRKD3, PRKDC, PRKN, PRKRA, PRKRIP1, PRMT2IP, PRMT3, PRMT5, PRMT6, PRMT7, PRMT9, PRNP, PROCA1, PROCR, PROKR1,
PRORP, PROS1, PROSER2, PROSER3, PRP4K, PRPF18, PRPF19, PRPF3, PRPF31, PRPF38A, PRPF38B, PRPF4, PRPF40A, PRPF40B, PRPF6, PRPF8, PRPSAP1, PRR12, PRR14, PRR14L, PRR16, PRR3, PRRC1, PRRC2A, PRRC2B,
PRRC2C, PRRT1, PRSS16, PRUNE1, PSAT1, PSCA, PSD, PSD4, PSENEN, PSG6, PSIP1, PSMA1, PSMA2, PSMA3, PSMA5, PSMB1, PSMB2, PSMB3, PSMB4, PSMB5, PSMB7, PSMC2, PSMC3, PSMC4, PSMC5,
PSMD1, PSMD10, PSMD11, PSMD12, PSMD14, PSMD3, PSMD4, PSMD5, PSMD6, PSMD7, PSMD8, PSMD9, PSMG3, PSMG4, PSPH, PSRC1, PSTK, PTAR1, PTBP1, PTBP2, PTCD1, PTCD2, PTCD3, PTCH2, PTDSS1,
PTDSS2, PTEN, PTER, PTGER3, PTGES3, PTGES3L, PTGFRN, PTK2, PTMA, PTOV1, PTP4A2, PTP4A3, PTPA, PTPDC1, PTPMT1, PTPN1, PTPN12, PTPN18, PTPN2, PTPN21, PTPN23, PTPN4, PTPN6, PTPN9, PTPRM,
PTPRS, PTRH2, PTRHD1, PTS, PTTG1IP, PUDP, PUF60, PUM1, PUM3, PURA, PURB, PURG, PUS1, PUS3, PUS7, PUS7L, PUSL1, PWP1, PWWP2A, PWWP2B, PWWP3A, PXMP2, PXMP4, PXT1, PYCR2,
PYURF, QARS1, QDPR, QKI, QPCTL, QRICH1, QSER1, QSOX1, QTGAL, QTMAN, QTRT1, R3HCC1, R3HCC1L, R3HDM1, R3HDM2, RAB10, RAB11B, RAB11FIP2, RAB11FIP3, RAB14, RAB18, RAB1A, RAB1B, RAB22A, RAB24,
RAB26, RAB27A, RAB29, RAB2A, RAB30, RAB31, RAB32, RAB33B, RAB34, RAB35, RAB3A, RAB3GAP2, RAB40C, RAB4A, RAB4B, RAB5A, RAB5B, RAB5C, RAB5IF, RAB6A, RAB8A, RABAC1, RABEP1, RABEPK, RABGAP1L,
RABGEF1, RABGGTA, RABGGTB, RABL3, RABL6, RAC1, RAC2, RAC3, RAD1, RAD18, RAD23A, RAD23B, RAD51, RAD51B, RAD51C, RAD51D, RAD52, RAD54L, RAD9A, RAD9B, RADIL, RAF1, RAG1, RAI14, RALA,
RALBP1, RALGAPA2, RALGDS, RALGPS1, RALY, RAMAC, RAN, RANBP1, RANBP10, RANBP2, RANBP3, RANBP6, RANBP9, RANGAP1, RAP1B, RAP1GAP, RAP2A, RAP2B, RAP2C, RAPGEF2, RAPGEF6, RARA, RARS1, RARS2, RASAL2,
RASD2, RASGRF1, RASGRP1, RASGRP3, RASIP1, RASSF1, RAVER1, RAVER2, RB1, RBAK, RBAK-RBAKDN, RBBP4, RBBP5, RBBP9, RBCK1, RBFA, RBKS, RBL1, RBM10, RBM12, RBM12B, RBM14, RBM15, RBM15B, RBM17,
RBM18, RBM19, RBM22, RBM25, RBM26, RBM27, RBM28, RBM3, RBM33, RBM34, RBM38, RBM39, RBM4, RBM42, RBM43, RBM45, RBM48, RBM4B, RBM5, RBM6, RBM8A, RBMX, RBMXL1, RBPJ, RBSN,
RC3H1, RC3H2, RCAN1, RCBTB1, RCC1, RCC1L, RCC2, RCCD1, RCL1, RCN2, RCN3, RCOR2, RCOR3, RCSD1, RDH10, RDH14, RDX, RECQL, RECQL4, RECQL5, REDIC1, REEP3, REEP4, REEP5, REL,
RELA, RELCH, RELN, REPIN1, REPS1, RER1, RERE, RESF1, RESP18, RETSAT, REV1, REV3L, REX1BD, REXO1, REXO2, REXO5, RFC1, RFC2, RFC3, RFC4, RFC5, RFESD, RFT1, RFWD3, RFX1,
RFX2, RFX3, RFX7, RFXANK, RGL2, RGP1, RGS10, RGS12, RGS16, RGS19, RGS2, RGS5, RGS9BP, RHAG, RHBDD1, RHBDD3, RHBDF1, RHBDL1, RHCE, RHEB, RHEBL1, RHOA, RHOBTB1, RHOC, RHOG,
RHOQ, RHOT2, RHPN1, RHPN2, RIBC1, RIC1, RIC8A, RIC8B, RICTOR, RIDA, RIF1, RILP, RILPL1, RIMOC1, RING1, RINT1, RIOK1, RIOK2, RIOX2, RIPK1, RIPK2, RITA1, RLF, RLIM, RMC1,
RMI1, RMND1, RMND5B, RMP64, RNASE4, RNASEH1, RNASEH2A, RNASEH2C, RNASEL, RND2, RNF10, RNF103, RNF11, RNF113A, RNF115, RNF121, RNF130, RNF138, RNF139, RNF141, RNF146, RNF149, RNF151, RNF152, RNF157,
RNF166, RNF167, RNF168, RNF182, RNF185, RNF187, RNF19A, RNF19B, RNF2, RNF207, RNF213, RNF214, RNF220, RNF227, RNF32, RNF34, RNF38, RNF40, RNF41, RNF44, RNF5, RNF6, RNF7, RNF8, RNFT1,
RNFT2, RNH1, RNMT, RNPC3, RNPEPL1, RNPS1, RO60, ROBO3, ROCK1, ROM1, ROMO1, ROPN1L, ROR2, RP2, RP9, RPA2, RPAIN, RPAP2, RPF1, RPF2, RPGR, RPGRIP1L, RPIA, RPL10A, RPL11,
RPL12, RPL13, RPL13A, RPL14, RPL15, RPL17, RPL17-C18orf32, RPL18, RPL18A, RPL19, RPL21, RPL22, RPL23, RPL23A, RPL26, RPL27, RPL27A, RPL28, RPL31, RPL32, RPL34, RPL35, RPL36, RPL36A, RPL36A-HNRNPH2,
RPL36AL, RPL37, RPL37A, RPL39, RPL3L, RPL41, RPL5, RPL6, RPL7A, RPL7L1, RPL8, RPL9, RPLP0, RPLP1, RPLP2, RPN1, RPN2, RPP14, RPP21, RPP25, RPP30, RPP38, RPP40, RPRD1B, RPS10,
RPS10-NUDT3, RPS11, RPS12, RPS13, RPS14, RPS15, RPS15A, RPS16, RPS17, RPS18, RPS19, RPS19BP1, RPS2, RPS20, RPS23, RPS24, RPS25, RPS27, RPS27A, RPS28, RPS29, RPS3, RPS3A, RPS5, RPS6,
RPS6KA4, RPS6KB1, RPS6KB2, RPS6KC1, RPS7, RPS8, RPS9, RPSA, RPTOR, RPUSD1, RPUSD2, RPUSD3, RPUSD4, RRAGA, RRAGC, RRAS, RRAS2, RRBP1, RREB1, RRM1, RRM2, RRM2B, RRN3, RRP1, RRP12,
RRP15, RRP1B, RRP36, RRP8, RRP9, RRS1, RSAD1, RSAD2, RSBN1, RSBN1L, RSF1, RSL1D1, RSL24D1, RSPH3, RSPH6A, RSRC2, RSU1, RTBDN, RTCA, RTCB, RTEL1, RTEL1-TNFRSF6B, RTF2, RTL10, RTL8A,
RTN3, RTN4R, RTN4RL1, RTRAF, RTTN, RUBCN, RUFY2, RUNDC1, RUSC2, RUSF1, RUVBL2, RWDD1, RWDD2A, RWDD2B, RWDD3, RXRA, RXRB, RYBP, S100A1, S100A11, S100A2, S100PBP, S100Z, SAAL1, SAC3D1,
SACK1D, SACK1G, SACK1H, SACM1L, SAE1, SAFB, SAMD10, SAMD13, SAMD4A, SAMD4B, SAMHD1, SAMM50, SANBR, SAP130, SAP18, SAP30BP, SAR1A, SAR1B, SARAF, SART1, SART3, SASS6, SAT1, SAT2, SAV1,
SAXO1, SAXO5, SAYSD1, SBK3, SBNO1, SBNO2, SCAF1, SCAF11, SCAF4, SCAF8, SCAMP1, SCAMP2, SCAMP3, SCAMP4, SCAMP5, SCAND1, SCAND3, SCAP, SCAPER, SCARB2, SCCPDH, SCD, SCFD1, SCFD2, SCLT1,
SCLY, SCMH1, SCML2, SCN4B, SCN5A, SCN9A, SCO1, SCO2, SCRIB, SCRN2, SCRN3, SCRT1, SCYL1, SCYL3, SDAD1, SDC2, SDCCAG8, SDE2, SDF2, SDF2L1, SDF4, SDHAF1, SDHAF2, SDHC, SDHD,
SDK1, SDR39U1, SEC13, SEC14L1, SEC16B, SEC22A, SEC22B, SEC22C, SEC23A, SEC23B, SEC23IP, SEC24A, SEC24B, SEC24C, SEC24D, SEC31A, SEC61A2, SEC61B, SEC61G, SEC62, SEC63, SECISBP2, SEH1L, SEL1L, SEL1L3,
SELENOF, SELENOH, SELENOI, SELENOK, SELENOS, SEM1, SEMA3G, SEMA4C, SEMA4F, SEMA4G, SEMA5A, SENP1, SENP3, SENP3-EIF4A1, SENP5, SENP6, SEPHS1, SEPHS2, SEPSECS, SEPTIN1, SEPTIN11, SEPTIN2, SEPTIN6, SEPTIN7, SERAC1,
SERBP1, SERF2, SERGEF, SERINC1, SERINC3, SERINC5, SERP1, SERPINB1, SERPINB6, SERPINI1, SERTAD1, SERTAD2, SESN1, SESN2, SESTD1, SETD1B, SETD2, SETD4, SETD5, SETD6, SETD9, SETDB1, SETDB2, SETMAR, SETX,
SF1, SF3A1, SF3A2, SF3A3, SF3B1, SF3B2, SF3B3, SF3B5, SF3B6, SFMBT1, SFPQ, SFR1, SFT2D1, SFT2D2, SFT2D3, SFTA2, SFXN2, SFXN4, SGF29, SGK3, SGMS1, SGO1, SGO2, SGPL1, SGSM2,
SGSM3, SGTA, SGTB, SH2B1, SH2B3, SH2D2A, SH2D4B, SH2D6, SH3BGR, SH3BGRL2, SH3BGRL3, SH3BP1, SH3BP5L, SH3GL1, SH3GL3, SH3GLB1, SH3PXD2B, SH3YL1, SHB, SHBG, SHC1, SHF, SHISA8, SHLD2, SHLD3,
SHMT2, SHOC2, SHPK, SHPRH, SHROOM1, SHTN1, SIAH2, SIGLEC8, SIK2, SIKE1, SIL1, SIPA1, SIPA1L1, SIPA1L3, SIRAL1, SIRAL2, SIRT2, SIRT3, SIRT4, SIRT5, SIRT6, SIRT7, SIVA1, SIX1, SIX4,
SIX5, SKA3, SKI, SKIC2, SKIC3, SKIC8, SKIL, SKP1, SKP2, SLAIN2, SLBP, SLC10A3, SLC10A4, SLC10A7, SLC12A2, SLC12A6, SLC12A7, SLC13A3, SLC15A4, SLC16A12, SLC16A13, SLC16A3, SLC16A6, SLC17A5, SLC17A7,
SLC18B1, SLC19A2, SLC1A4, SLC1A5, SLC20A1, SLC20A2, SLC22A23, SLC22A4, SLC22A5, SLC24A1, SLC25A1, SLC25A10, SLC25A11, SLC25A12, SLC25A13, SLC25A14, SLC25A15, SLC25A16, SLC25A19, SLC25A20, SLC25A22, SLC25A25, SLC25A27, SLC25A28, SLC25A29,
SLC25A3, SLC25A30, SLC25A32, SLC25A33, SLC25A36, SLC25A37, SLC25A38, SLC25A39, SLC25A4, SLC25A40, SLC25A42, SLC25A43, SLC25A44, SLC25A45, SLC25A5, SLC25A51, SLC25A53, SLC25A6, SLC26A2, SLC26A4, SLC26A6, SLC27A1, SLC27A2, SLC27A4, SLC27A5,
SLC29A2, SLC2A10, SLC2A13, SLC2A8, SLC2A9, SLC30A1, SLC30A4, SLC30A5, SLC30A6, SLC30A7, SLC30A9, SLC31A1, SLC31A2, SLC33A1, SLC33A2, SLC34A1, SLC35A1, SLC35A2, SLC35A3, SLC35A4, SLC35A5, SLC35B3, SLC35B4, SLC35D1, SLC35D4,
SLC35E1, SLC35F3, SLC35F5, SLC35F6, SLC35G1, SLC36A1, SLC36A4, SLC37A3, SLC38A1, SLC38A10, SLC38A12, SLC38A2, SLC38A5, SLC38A6, SLC38A7, SLC38A8, SLC39A1, SLC39A11, SLC39A13, SLC39A14, SLC39A3, SLC39A6, SLC39A7, SLC39A9, SLC3A2,
SLC41A2, SLC43A3, SLC44A1, SLC46A1, SLC46A3, SLC49A4, SLC4A1AP, SLC4A2, SLC4A8, SLC50A1, SLC52A2, SLC5A11, SLC5A3, SLC60A2, SLC66A1, SLC66A2, SLC67A1, SLC71A1, SLC75A1, SLC7A11, SLC7A6, SLC7A6OS, SLC7A7, SLC8A2, SLC9A1,
SLC9A2, SLC9A6, SLC9A8, SLC9B1, SLC9D1, SLCO1A2, SLCO3A1, SLF1, SLIRP, SLIRP-OT1, SLK, SLTM, SLX4, SLX9, SMAD2, SMAD4, SMAD5, SMAP1, SMARCA4, SMARCA5, SMARCAD1, SMARCAL1, SMARCC1, SMARCD1, SMARCD2,
SMC1A, SMC2, SMC3, SMC4, SMC5, SMCHD1, SMCO4, SMCR8, SMDT1, SMG5, SMG7, SMG9, SMIM10, SMIM10L1, SMIM12, SMIM13, SMIM14, SMIM15, SMIM19, SMIM20, SMIM29, SMIM30, SMIM8, SMNDC1, SMPD2,
SMPD3, SMPD4, SMS, SMU1, SMYD2, SMYD5, SNAI1, SNAI3, SNAP23, SNAP29, SNAPC3, SNAPC4, SNAPC5, SNAPIN, SNCG, SND1, SNF8, SNIP1, SNN, SNPH, SNRK, SNRNP200, SNRNP35, SNRNP40, SNRNP48,
SNRNP70, SNRPA, SNRPA1, SNRPB, SNRPB2, SNRPC, SNRPD1, SNRPD2, SNRPD3, SNRPE, SNRPF, SNRPG, SNTB2, SNW1, SNX1, SNX10, SNX11, SNX13, SNX14, SNX16, SNX17, SNX18, SNX19, SNX25, SNX27,
SNX3, SNX30, SNX5, SNX8, SOCS1, SOCS3, SOCS4, SOCS7, SOD1, SOD2, SOHLH2, SON, SORD, SORT1, SOS1, SOX12, SOX13, SOX18, SOX6, SOX7, SP1, SP2, SP3, SP4, SP5,
SP8, SP9, SPACA6, SPAG16, SPAG17, SPAG4, SPAG5, SPAG7, SPAG9, SPART, SPAST, SPATA1, SPATA2, SPATA20, SPATA24, SPATA2L, SPATA33, SPC24, SPC25, SPCS1, SPCS2, SPDL1, SPDYC, SPECC1, SPEG,
SPEN, SPG11, SPG21, SPHK2, SPI1, SPICE1, SPIDR, SPIN2B, SPINDOC, SPINT2, SPIRE2, SPMIP8, SPO11, SPOP, SPOPL, SPPL2B, SPRED1, SPRING, SPRYD3, SPRYD4, SPRYD7, SPSB2, SPSB3, SPTBN4, SPTLC1,
SPTLC2, SPTSSA, SPTY2D1, SQLE, SQSTM1, SRA1, SRCAP, SRD5A1, SRD5A3, SREBF1, SRF, SRFBP1, SRGAP1, SRGAP3, SRGN, SRI, SRM, SRP19, SRP54, SRP68, SRP72, SRP9, SRPRA, SRPRB, SRRD,
SRRM1, SRRM2, SRRM3, SRRM5, SRRT, SRSF1, SRSF10, SRSF11, SRSF2, SRSF3, SRSF4, SRSF6, SRSF7, SRSF9, SRXN1, SS18, SSB, SSBP1, SSBP2, SSBP4, SSC4D, SSNA1, SSR1, SSR2, SSR3,
SSR4, SSRP1, SSU72, SSX1, SSX2IP, SSX5, ST13, ST20, ST3GAL1, ST3GAL2, ST6GAL1, ST6GALNAC1, ST7, STAG1, STAG2, STAM, STAM2, STAMBP, STAP2, STAR, STARD10, STARD3NL, STARD4, STARD7, STARD9,
STAT2, STAT3, STAT5A, STAU1, STC2, STEAP1B, STEAP3, STEEP1, STIL, STIM2, STIP1, STK10, STK11IP, STK16, STK25, STK26, STK3, STK36, STK38L, STK4, STK40, STKLD1, STMN3, STMP1, STN1,
STOM, STOML1, STOML2, STOX1, STRA6, STRADA, STRADB, STRBP, STRIP1, STRIP2, STRN, STT3A, STT3B, STUB1, STX10, STX12, STX16, STX16-NPEPL1, STX18, STX1A, STX2, STX4, STX5, STX7, STXBP2,
STXBP3, STXBP4, STXBP5, STYXL1, SUCLA2, SUCLG1, SUCLG2, SUCO, SUFU, SUGCT, SUGP1, SUGP2, SUGT1, SULT6B1, SUMF1, SUMO2, SUMO3, SUPT16H, SUPT3H, SUPT5H, SUPT6H, SUPT7L, SUPV3L1, SURF4, SURF6,
SUSD3, SUV39H2, SWAP70, SWI5, SWSAP1, SWT1, SYAP1, SYCE2, SYCP1, SYCP2, SYCP2L, SYDE2, SYF2, SYMPK, SYN1, SYNCRIP, SYNGAP1, SYNGR2, SYNGR3, SYNGR4, SYNJ1, SYNJ2, SYNRG, SYP, SYPL1,
SYS1, SYS1-DBNDD2, SYT10, SYT3, SYT5, SYVN1, SZRD1, SZT2, TAB1, TAB2, TAB3, TACC3, TADA1, TADA3, TAF10, TAF11, TAF12, TAF13, TAF1A, TAF1B, TAF1C, TAF1D, TAF2, TAF3, TAF5L,
TAF6, TAF6L, TAF7, TAF7L, TAF8, TAF9, TAF9B, TAFAZZIN, TAL1, TALDO1, TAMM41, TANGO6, TAOK1, TAOK2, TAP1, TAPBP, TARBP1, TARBP2, TARDBP, TARS1, TARS2, TARS3, TAS1R1, TAS2R14, TASOR,
TASOR2, TASP1, TATDN1, TATDN3, TAX1BP3, TBC1D12, TBC1D13, TBC1D15, TBC1D17, TBC1D2, TBC1D20, TBC1D22A, TBC1D22B, TBC1D23, TBC1D31, TBC1D32, TBC1D7, TBC1D8, TBC1D8B, TBCC, TBCCD1, TBCD, TBCE, TBCEL, TBK1,
TBL1X, TBL1XR1, TBL2, TBL3, TBP, TBPL1, TBR1, TBX18, TBX21, TBX4, TBX6, TBXA2R, TBXAS1, TCAIM, TCEA2, TCEAL8, TCEAL9, TCEANC, TCEANC2, TCERG1, TCF12, TCF19, TCF25, TCF3, TCF4,
TCFL5, TCHP, TCN2, TCOF1, TCP1, TCP10L, TCP11L1, TCTA, TCTN1, TCTN3, TDG, TDP1, TDP2, TDRD3, TEAD1, TEAD2, TEAD3, TEAD4, TEC, TECPR1, TEDC2, TEF, TEN1, TENT2, TENT4A,
TENT5A, TENT5B, TEPSIN, TERF1, TERF2, TERF2IP, TES, TESC, TESK1, TESK2, TESMIN, TET1, TEX10, TEX14, TEX15, TEX19, TEX22, TEX261, TEX30, TEX9, TFB1M, TFB2M, TFCP2, TFEB, TFG,
TFIP11, TFPT, TFRC, TGDS, TGFB2, TGFBR3, TGFBRAP1, TGIF1, TGOLN2, TGS1, THADA, THAP1, THAP11, THAP12, THAP2, THAP4, THAP5, THAP7, THAP8, THAP9, THBD, THBS2, THBS3, THEM4, THEM6,
THNSL1, THOC1, THOC2, THOC3, THOC5, THOC6, THOP1, THRAP3, THSD8, THTPA, THUMPD2, THUMPD3, THYN1, TIAL1, TICAM1, TICAM2, TICRR, TIGD1, TIGD2, TIGD4, TIGD5, TIGD6, TIGD7, TIMELESS, TIMM10,
TIMM10B, TIMM13, TIMM17A, TIMM17B, TIMM21, TIMM22, TIMM29, TIMM44, TIMM8A, TIMM8B, TIMM9, TIMMDC1, TIMP1, TINF2, TIPIN, TIPRL, TIRAP, TJP1, TJP3, TK1, TK2, TKFC, TLCD1, TLCD4, TLCD4-RWDD3,
TLE6, TLL2, TLN1, TLN2, TLR5, TM2D2, TM2D3, TM6SF1, TM7SF3, TM9SF1, TM9SF3, TM9SF4, TMA16, TMA7, TMBIM4, TMC8, TMCO1, TMED1, TMED10, TMED2, TMED3, TMED5, TMED7, TMED8, TMED9,
TMEM101, TMEM102, TMEM106B, TMEM107, TMEM109, TMEM11, TMEM115, TMEM116, TMEM117, TMEM121, TMEM125, TMEM126A, TMEM127, TMEM128, TMEM131, TMEM131L, TMEM135, TMEM138, TMEM143, TMEM147, TMEM14B, TMEM14C, TMEM150A, TMEM151A, TMEM160,
TMEM161A, TMEM161B, TMEM165, TMEM167A, TMEM167B, TMEM168, TMEM175, TMEM179B, TMEM18, TMEM183A, TMEM184B, TMEM184C, TMEM185A, TMEM185B, TMEM186, TMEM187, TMEM198, TMEM203, TMEM208, TMEM209, TMEM214, TMEM216, TMEM221, TMEM222, TMEM230,
TMEM232, TMEM234, TMEM238, TMEM242, TMEM243, TMEM245, TMEM247, TMEM248, TMEM25, TMEM250, TMEM258, TMEM259, TMEM263, TMEM267, TMEM268, TMEM33, TMEM39A, TMEM41A, TMEM41B, TMEM43, TMEM44, TMEM45A, TMEM50B, TMEM59, TMEM60,
TMEM62, TMEM63A, TMEM64, TMEM67, TMEM68, TMEM69, TMEM70, TMEM79, TMEM80, TMEM87A, TMEM87B, TMEM8B, TMEM9, TMEM97, TMEM9B, TMF1, TMIGD2, TMOD3, TMPO, TMPPE, TMSB10, TMSB4X, TMTC3, TMUB1, TMUB2,
TMX2, TMX3, TNFAIP1, TNFAIP3, TNFRSF10A, TNFRSF10B, TNFRSF1B, TNFRSF21, TNFRSF8, TNFSF9, TNIK, TNIP2, TNK2, TNKS, TNNC1, TNNI3, TNPO2, TNPO3, TNRC18, TNRC6C, TNS1, TOB2, TOGARAM1, TOLLIP, TOM1L2,
TOMM20, TOMM20L, TOMM22, TOMM34, TOMM40, TOMM5, TOMM6, TOMM7, TOMM70, TONSL, TOP1, TOP1MT, TOP3A, TOP3B, TOP6BL, TOPBP1, TOR1A, TOR1AIP1, TOR1AIP2, TOR2A, TOR4A, TP53, TP53BP2, TP53INP1, TPD52,
TPD52L2, TPGS1, TPGS2, TPM3, TPMT, TPP1, TPP2, TPR, TPRA1, TPRG1L, TPRKB, TPRN, TPST1, TPT1, TPX2, TRA2A, TRA2B, TRABD2A, TRADD, TRAF4, TRAF6, TRAF7, TRAK1, TRAK2, TRAM1,
TRAM2, TRAP1, TRAPPC1, TRAPPC10, TRAPPC12, TRAPPC13, TRAPPC14, TRAPPC2, TRAPPC2B, TRAPPC3, TRAPPC4, TRAPPC5, TRAPPC6A, TRAPPC6B, TRAPPC8, TRAPPC9, TREX2, TRIAP1, TRIB1, TRIB2, TRIB3, TRIM16, TRIM24, TRIM25, TRIM26,
TRIM27, TRIM28, TRIM3, TRIM32, TRIM33, TRIM37, TRIM38, TRIM39, TRIM4, TRIM41, TRIM44, TRIM45, TRIM46, TRIM52, TRIM58, TRIM63, TRIM66, TRIM67, TRIM68, TRIM7, TRIP10, TRIP11, TRIP13, TRIP4, TRIP6,
TRIQK, TRIT1, TRMO, TRMT1, TRMT10A, TRMT10B, TRMT10C, TRMT11, TRMT112, TRMT13, TRMT1L, TRMT2A, TRMT5, TRMT6, TRMU, TRNAU1AP, TRNT1, TROAP, TRPC1, TRPC4AP, TRPM6, TRPM7, TRPT1, TRPV2, TRUB1,
TRUB2, TSACC, TSC1, TSC2, TSC22D1, TSC22D2, TSEN15, TSEN34, TSEN54, TSFM, TSG101, TSGA10, TSLIG1, TSLIG2, TSLIG3A, TSLIG3B, TSN, TSNARE1, TSNAX, TSNAX-DISC1, TSNAXIP1, TSPAN10, TSPAN12, TSPAN13, TSPAN14,
TSPAN3, TSPAN4, TSPO, TSPYL1, TSPYL2, TSPYL4, TSPYL6, TSR2, TSR3, TSSC4, TSSK3, TSSK4, TSSK6, TST, TSTD2, TTBK1, TTC1, TTC12, TTC13, TTC14, TTC16, TTC17, TTC19, TTC21A, TTC21B,
TTC22, TTC23, TTC27, TTC3, TTC31, TTC32, TTC33, TTC4, TTC5, TTC7A, TTC9C, TTF2, TTI1, TTI2, TTLL11, TTLL12, TTLL4, TUBA1B, TUBA1C, TUBA4A, TUBB, TUBB2A, TUBB4A, TUBB4B, TUBD1,
TUBG1, TUBGCP3, TUBGCP5, TUBGCP6, TUFM, TUFT1, TULP2, TULP4, TUSC3, TUT7, TVP23B, TVP23C, TWF1, TWF2, TWNK, TXLNA, TXLNG, TXN, TXN2, TXNDC11, TXNDC12, TXNDC16, TXNDC17, TXNDC5, TXNDC9,
TXNIP, TXNL1, TXNL4A, TXNRD1, TXNRD2, TYK2, TYMS, TYW1, TYW2, TYW3, TYW5, TZMP1, U2AF1L4, U2AF2, U2SURP, UAP1, UBA1, UBA52, UBA6, UBAC1, UBAC2, UBALD1, UBALD2, UBAP2, UBAP2L,
UBASH3A, UBC, UBE2B, UBE2D1, UBE2D2, UBE2D3, UBE2D4, UBE2F, UBE2F-SCLY, UBE2G2, UBE2H, UBE2I, UBE2J1, UBE2J2, UBE2K, UBE2L6, UBE2M, UBE2N, UBE2O, UBE2Q1, UBE2Q2, UBE2R2, UBE2S, UBE2T, UBE2V1,
UBE2V2, UBE2W, UBE2Z, UBE3A, UBE3B, UBE3C, UBE4A, UBE4B, UBFD1, UBIAD1, UBL3, UBL5, UBL7, UBLCP1, UBN2, UBP1, UBQLN1, UBQLN2, UBQLN4, UBR1, UBR2, UBR3, UBR4, UBR5, UBTD1,
UBXN10, UBXN2A, UBXN4, UBXN6, UBXN8, UCHL5, UCK1, UCKL1, UCP2, UCP3, UEVLD, UFC1, UFD1, UFL1, UFM1, UFSP1, UFSP2, UGCG, UGDH, UGGT1, UGGT2, UGP2, UGT8, UHRF1, UHRF2,
UIMC1, ULBP1, ULK3, UMAD1, UMPS, UNC13D, UNC45A, UNC50, UNC5B, UNK, UPF1, UPF2, UPF3A, UPF3B, UPK2, UPK3BL1, UPP2, UPRT, UQCC2, UQCC3, UQCC4, UQCC5, UQCC6, UQCR10, UQCRC2,
UQCRH, UQCRQ, URB1, URB2, URGCP, URM1, UROD, USE1, USF1, USO1, USP1, USP10, USP14, USP15, USP16, USP19, USP2, USP22, USP24, USP25, USP27X, USP28, USP3, USP34, USP35,
USP36, USP37, USP38, USP39, USP4, USP40, USP42, USP46, USP47, USP48, USP49, USP5, USP53, USP54, USP6NL, USP8, USP9X, USPL1, UTP11, UTP14A, UTP15, UTP18, UTP23, UTP25, UTP3,
UTP4, UTP6, UVRAG, UVSSA, UXT, VAC14, VAMP2, VAMP4, VAMP7, VAMP8, VANGL1, VAPA, VARS1, VARS2, VASP, VAV2, VCF2, VCPIP1, VCPKMT, VDAC1, VDAC2, VDAC3, VEGFA, VEZT, VILL,
VIPAS39, VIRMA, VMA12, VMA22, VMAC, VMP1, VOPP1, VPS13B, VPS13C, VPS13D, VPS18, VPS25, VPS26B, VPS26C, VPS29, VPS33A, VPS36, VPS37B, VPS37C, VPS41, VPS45, VPS4A, VPS4B, VPS50, VPS51,
VPS52, VPS53, VPS54, VPS9D1, VRK1, VRK3, VRTN, VSIG10L, VSIR, VSTM4, VTA1, VTI1A, VTI1B, VWA7, VWA8, VWDE, WAC, WAPL, WARS2, WASF1, WASHC2C, WASHC3, WASHC4, WASHC5, WASL,
WBP1, WBP11, WBP2, WBP4, WDCP, WDFY1, WDFY2, WDHD1, WDR1, WDR11, WDR13, WDR18, WDR19, WDR24, WDR25, WDR27, WDR3, WDR31, WDR33, WDR35, WDR37, WDR38, WDR4, WDR41, WDR43,
WDR44, WDR46, WDR48, WDR53, WDR55, WDR5B, WDR6, WDR62, WDR7, WDR73, WDR74, WDR75, WDR76, WDR77, WDR81, WDR82, WDR87, WDR89, WDSUB1, WDTC1, WEE1, WFDC3, WHR1, WIPF2, WIPF3,
WIPI1, WIPI2, WIZ, WNK1, WNT10A, WNT2B, WRAP53, WRAP73, WRNIP1, WSB1, WSB2, WSCD2, WWC2, WWOX, XAB2, XBP1, XK, XKR6, XKR9, XPC, XPNPEP1, XPNPEP3, XPO4, XPO5, XPO6,
XPO7, XPOT, XRCC2, XRCC4, XRCC6, XRN1, XRN2, XRRA1, XTBD1, XYLB, YAE1, YARS1, YBEY, YBX1, YEATS4, YES1, YIF1A, YIF1B, YIPF2, YIPF3, YIPF4, YIPF5, YIPF6, YIPF7, YJU2,
YKT6, YLPM1, YME1L1, YOD1, YPEL1, YPEL3, YPEL5, YRDC, YTHDC1, YTHDF1, YTHDF2, YTHDF3, YWHAE, YWHAG, YY1, ZAR1L, ZBED11, ZBED6, ZBED8, ZBED8L, ZBTB1, ZBTB14, ZBTB18, ZBTB21, ZBTB22,
ZBTB26, ZBTB33, ZBTB35, ZBTB40, ZBTB42, ZBTB49, ZBTB5, ZBTB6, ZBTB7B, ZBTB9, ZC3H10, ZC3H11A, ZC3H11D, ZC3H12A, ZC3H12C, ZC3H13, ZC3H14, ZC3H15, ZC3H18, ZC3H3, ZC3H4, ZC3H6, ZC3H7A, ZC3HAV1, ZC3HC1,
ZC4H2, ZCCHC14, ZCCHC17, ZCCHC2, ZCCHC4, ZCCHC7, ZCCHC8, ZCCHC9, ZCRB1, ZCWPW1, ZCWPW2, ZDHHC1, ZDHHC14, ZDHHC16, ZDHHC2, ZDHHC24, ZDHHC3, ZDHHC4, ZDHHC5, ZDHHC6, ZDHHC7, ZEB1, ZFAND2A, ZFAND3, ZFAND4,
ZFAND5, ZFAT, ZFHX2, ZFP1, ZFP14, ZFP30, ZFP36L1, ZFP36L2, ZFP62, ZFP69, ZFP69B, ZFP82, ZFP90, ZFP91, ZFP91-CNTF, ZFPL1, ZFPM1, ZFPM2, ZFR, ZFTA, ZFTRAF1, ZFYVE1, ZFYVE16, ZFYVE19, ZFYVE21,
ZFYVE26, ZFYVE27, ZFYVE28, ZFYVE9, ZGLP1, ZGPAT, ZGRF1, ZHX1-C8orf76, ZIC2, ZKSCAN1, ZKSCAN2, ZKSCAN3, ZKSCAN4, ZKSCAN5, ZKSCAN8, ZMAT1, ZMAT3, ZMAT5, ZMIZ1, ZMIZ2, ZMPSTE24, ZMYM3, ZMYM4, ZMYM6, ZMYND8,
ZNF10, ZNF106, ZNF112, ZNF12, ZNF121, ZNF133, ZNF134, ZNF136, ZNF138, ZNF14, ZNF140, ZNF142, ZNF146, ZNF148, ZNF155, ZNF16, ZNF165, ZNF169, ZNF17, ZNF174, ZNF177, ZNF18, ZNF180, ZNF181, ZNF184,
ZNF189, ZNF197, ZNF2, ZNF200, ZNF202, ZNF207, ZNF211, ZNF212, ZNF213, ZNF215, ZNF217, ZNF219, ZNF221, ZNF222, ZNF224, ZNF225, ZNF226, ZNF227, ZNF229, ZNF230, ZNF234, ZNF235, ZNF239, ZNF248, ZNF25,
ZNF250, ZNF251, ZNF253, ZNF254, ZNF26, ZNF260, ZNF263, ZNF264, ZNF266, ZNF268, ZNF274, ZNF276, ZNF277, ZNF280A, ZNF280B, ZNF280C, ZNF280D, ZNF282, ZNF283, ZNF284, ZNF286A, ZNF286B, ZNF292, ZNF296, ZNF3,
ZNF30, ZNF300, ZNF304, ZNF311, ZNF317, ZNF318, ZNF319, ZNF32, ZNF321P, ZNF324, ZNF324B, ZNF326, ZNF329, ZNF331, ZNF335, ZNF337, ZNF33A, ZNF33B, ZNF34, ZNF343, ZNF346, ZNF35, ZNF354A, ZNF354B, ZNF367,
ZNF37A, ZNF383, ZNF384, ZNF394, ZNF397, ZNF398, ZNF404, ZNF407, ZNF408, ZNF41, ZNF410, ZNF414, ZNF416, ZNF417, ZNF418, ZNF419, ZNF420, ZNF425, ZNF426, ZNF428, ZNF432, ZNF436, ZNF438, ZNF441, ZNF445,
ZNF449, ZNF45, ZNF460, ZNF473, ZNF48, ZNF485, ZNF487, ZNF490, ZNF496, ZNF497, ZNF500, ZNF501, ZNF502, ZNF507, ZNF510, ZNF512, ZNF513, ZNF514, ZNF517, ZNF518A, ZNF519, ZNF526, ZNF527, ZNF529, ZNF530,
ZNF547, ZNF548, ZNF550, ZNF551, ZNF552, ZNF554, ZNF557, ZNF560, ZNF561, ZNF562, ZNF564, ZNF565, ZNF566, ZNF567, ZNF570, ZNF571, ZNF572, ZNF576, ZNF580, ZNF581, ZNF582, ZNF585B, ZNF586, ZNF587, ZNF587B,
ZNF589, ZNF592, ZNF593, ZNF594, ZNF596, ZNF598, ZNF599, ZNF609, ZNF613, ZNF616, ZNF619, ZNF620, ZNF621, ZNF622, ZNF623, ZNF624, ZNF627, ZNF628, ZNF629, ZNF630, ZNF638, ZNF639, ZNF644, ZNF646, ZNF649,
ZNF653, ZNF654, ZNF655, ZNF658, ZNF668, ZNF669, ZNF670, ZNF670-ZNF695, ZNF672, ZNF674, ZNF678, ZNF684, ZNF687, ZNF688, ZNF691, ZNF692, ZNF696, ZNF697, ZNF7, ZNF70, ZNF700, ZNF706, ZNF707, ZNF709, ZNF713,
ZNF717, ZNF721, ZNF736, ZNF74, ZNF740, ZNF746, ZNF749, ZNF75A, ZNF75D, ZNF76, ZNF764, ZNF766, ZNF768, ZNF77, ZNF770, ZNF771, ZNF772, ZNF774, ZNF775, ZNF776, ZNF777, ZNF778, ZNF780A, ZNF780B, ZNF781,
ZNF783, ZNF784, ZNF785, ZNF786, ZNF787, ZNF789, ZNF79, ZNF791, ZNF792, ZNF8, ZNF805, ZNF821, ZNF830, ZNF837, ZNF84, ZNF841, ZNF843, ZNF846, ZNF850, ZNF852, ZNF862, ZNF879, ZNF891, ZNFX1, ZNHIT2
